Organism: Homo sapiens
Source: Enrichr library Metabolomics Workbench Metabolites 2022
Set type: enzymes and proteins linked to a metabolite
Resource: https://www.metabolomicsworkbench.org/

Genes (17):
UGT1A10 UGT1A3 UGT1A4 UGT1A5 UGT1A6 UGT1A7 UGT1A8 UGT1A9 UGT2A1 UGT2A2 UGT2B10 UGT2B11 UGT2B15 UGT2B17 UGT2B28 UGT2B4 UGT2B7

Gene list: Androsterone 3-Glucuronide
